macrophage, fallopian tube
Homo sapiens, Human Reference Atlas ASCT+B tables

Located in: lamina propria of Fallopian tube intramural segment; lamina propria of Fallopian tube isthmus; lamina propria Fallopian tube ampulla; lamina propria of Fallopian tube infundibulum; lamina propria of Fallopian tube fimbria
Organ: fallopian tube
References: https://doi.org/10.1016/j.celrep.2021.108978

Gene markers (1):
LYZ

Protein markers (1):
- CD163 (CD163 molecule)
